ZNF226 (zinc finger protein 226)
Homo sapiens, ChEA3 tissue library, circulatory

Content: genes co-expressed with the factor in samples of this tissue

Co-expressed genes (300):
ZNF350, ZNF528, ZNF846, ZNF181, ZNF248, SPAG16, MKRN1, CFAP36, ANKRA2, FRG1HP, JMY, KLHDC2, UQCRB, IMMP2L, KIZ, SUPT3H, TRIM23, ZNF404, PIM1, SH3YL1, SOD2, ZNF577, ISCU, FYRD1, NR1D2,
DYNC2H1, CLK4, PTER, WASHC3, TNFAIP6, DHRS7, IFT80, TCP11L2, GPBP1, CEP162, TMEM232, ETFDH, ZBED11, NR3C1, TAX1BP1, DORIP1, MXI1, HELQ, ZNF197, URI1, RABGEF1, OSBPL9, SLU7, AZI2, LMBRD1,
FBXO25, CREG1, ZRANB1, AHSA2P, MBD4, RBM39, ZNF615, SYTL2, RWDD1, THUMPD3, INTS6L, RP11-43F13.1, CWF19L2, ZNF23, CFAP44, APLF, ARHGAP12, ANKMY2, ZNF880, KIF27, TBC1D23, BTBD8, ABCA1, TSPYL2, TMEM18,
IFT74, PPIL4, CTB-79E8.3, GTF2IRD2B, GORAB, MTURN, AL356053.1, SHOC2, FAS, KMT5B, MIA2, NSUN6, TTC14, IFT38, USP47, ASAH1, PNPLA8, FBXO32, ESCO1, HSD11B1, OFD1, GLT8D2, OSBPL8, CATSPERT, GOLGB1,
NFYB, MMAA, HS3ST2, GPNMB, NRBF2, MAP9, PMPCB, USP16, CCDC191, SCFD1, DZIP3, SERINC1, NPHP1, CCDC144BP, SDAD1P1, AHI1, SIAH1, TRMT11, LNP1, COA5, ZNF585A, TUBE1, ERCC5, ALG1L2, ZNF136,
DDX59, PPCS, SPIN3, PRPF39, AC026348.1, CDKL3, RDH14, TRMT5, CYLC2, OMA1, SCAPER, CREBRF, ZNF417, METTL6, TUT7, KIAA0232, ZNF558, MCEE, ZNF841, ZNF644, EMC2, LCA5L, KCTD18, DDX50, DENND1B,
GTF2B, MPC1, UMAD1, ABCA9, RGPD8, ZNF596, ZNF514, CLGN, PPFIA1, ZNF283, CCL7, BBS4, CCDC174, SLC38A6, OXR1, FAP, ZNF699, ZNF25, RP4-777O23.3, MLF1, DTWD1, THUMPD2, ZNF134, BEST1, PPFIBP2,
GLRX, ZNF160, SGMS1, DNAJC19, ZNF567, PRMT9, PLGLB1, CSTA, CTB-55P19.1, ELP2, ATXN1, SPEF2, NBPF19, TFDP2, ATG14, IFRD1, RSRP1, ZNF415, RP11-159D12.5, ANAPC4, ANKAR, IGIP, TARS3, RABGAP1L, TM2D3,
IRAK1BP1, EZH1, TRIQK, CDC14B, CRNKL1, PRKG1, MBP, FGF7, OSBPL2, ZMYM6, ZNF211, COX6C, LGALS3, PIGP, BRD10, AKAP9, CFAP300, RNASEL, ZNF606, SPATA13, RBM34, STEAP2, ZNF441, NKIRAS1, CYLD,
MALT1, RPL34, AGGF1, PCF11, AUH, NBPF12, CD58, MIER1, CCDC90B, SEC62, CLHC1, ODR4, HMGB1P31, MIA3, TRIM52, PHYH, CP, VCAM1, WDR5B, TSC22D1, ANKRD49, ACTR6, C10orf53, NHS, IL7,
FRG1, ZNF225, ZNF277, ZNF550, ARID4B, ZNF337, ZNF83, RP11-12A20.7, SMIM20, FAM133B, GGNBP2, DSE, ZNG1B, CCDC66, ARFGAP3, ORMDL1, WDR19, MAPDA, ISCA1, RSL24D1, RSRC2, ZNF12, DNAJC1, CWC22, BCLAF3,
ZCWPW1, UGGT2, CCDC7, SSX1, SLC39A6, GOPC, CCDC59, ZNF44, LACC1, NDUFA5, KAT6B, CHURC1, CYP4V2, RASA2, RNF13, EPC2, SRSF5, ADD3, TCTN1, IAH1, RP11-134F2.8, CDC37L1, RALGAPA1, SWT1, AC016700.6
